microRNA set: CDK12
Species: Homo sapiens
Database: miEAA, TransmiR Transcription factors precursor

microRNAs (19):
- hsa-mir-3648-2
- hsa-mir-6877
- hsa-mir-548ar
- hsa-mir-6878
- hsa-mir-663a
- hsa-mir-4295
- hsa-mir-1288
- hsa-mir-939
- hsa-mir-3928
- hsa-mir-5094
- hsa-mir-5009
- hsa-mir-8075
- hsa-mir-5001
- hsa-mir-6505
- hsa-mir-5697
- hsa-mir-6849
- hsa-mir-4508
- hsa-mir-1234
- hsa-mir-10396a
